CTBP2 (C-terminal binding protein 2)
Homo sapiens, RegNetwork

Targets (227):
ACAN, ACTA1, ALX4, ANKRD30BL, ARHGEF7, ARMC6, ARX, ATP13A4, BAHCC1, BARHL1, BARHL2, BARX1, BMP4, CBX8, CCDC140, CCNO, CDK15, CDKN2A, CDKN2C, CDX2, CLTC, COMP, CPNE5, CRYAB, CRYBA2,
DLEU2, DLX1, DLX2, DLX4, DLX5, DLX6, DMRT3, DMRTA2, DOK7, EBF2, EBF3, EMX1, EMX2, EMX2OS, EN1, EN2, EOMES, EVX1, EVX2, FBXL8, FEV, FEZF2, FGD2, FLI1, FMNL1,
FOXA2, FOXB1, FOXB2, FOXC1, FOXD2, FOXD2-AS1, FOXF1, FOXF2, FOXJ1, FOXL2, FOXL2NB, GAD1, GAD2, GATA2, GATA3, GATA3-AS1, GATA4, GATA6, GBX2, GDF7, GFI1, GPR18, GPR183, GSX2, HAND1,
HAND2, HAND2-AS1, HLX, HMX1, HMX2, HMX3, HOTAIR, HOXA10, HOXA11, HOXA11-AS, HOXA2, HOXA9, HOXB4, HOXB5, HOXB7, HOXB8, HOXB9, HOXC11, HOXC9, HOXD11, HOXD12, HOXD13, HOXD3, HOXD8, HOXD9,
HSPB2, IRX1, IRX3, IRX4, IRX5, ISL2, LBX1, LBX1-AS1, LEF1, LHX1, LHX2, LHX5, LHX9, LINC00261, LINC00910, LINC02875, LMX1B, LOC100132215, LZTS1, MAFB, MECOM, MEGF11, MEIS2, MIR9-3HG, MNX1,
MSX1, MSX2, NAV2, NCAM1, NEUROD2, NEUROG2, NEUROG3, NKX2-1, NKX2-2, NKX2-3, NKX2-5, NKX2-6, NKX3-2, NKX6-1, NR2E1, NR2F1, NR2F1-AS1, NR2F2, NRN1, NXPH1, OLIG2, OLIG3, ONECUT1, ONECUT2, ONECUT3,
OSR1, OSR2, OTP, OTX1, PAX1, PAX2, PAX3, PAX5, PAX6, PAX7, PAX9, PCDH7, PDE4DIP, PIM1, PITX1, PITX2, PMF1, POU3F2, POU3F3, POU4F1, POU4F2, POU4F3, PRDM12, PRDM13, PRDM6,
PRRX1, PTGIR, PTPRE, RAX, RFX4, RGS20, ROCK1P1, SATB2, SATB2-AS1, SFTA3, SHOX2, SIM2, SIRPB1, SIX1, SIX2, SIX3, SIX6, SKOR1, SLC32A1, SOX1, SOX14, SOX17, SP9, SYT15, TBX1,
TBX2, TBX20, TBX3, TBX4, TBX5, TFAP2A, TFEB, TLX1, TLX1NB, TNRC18, TSPEAR, TWIST1, UNCX, USP20, VAX1, VAX2, VGF, WNT1, WNT10B, WNT5A, WT1, WT1-AS, ZFHX3, ZIC1, ZIC4,
ZNF503, ZNF503-AS2
